Organism: Homo sapiens
Source: Enrichr library GTEx Tissues V8 2023
Set type: genes expressed above or below average in a tissue or tissue sample
Resource: https://gtexportal.org/home/

Up-regulated or higher (100):
ADCY1, ADGRA1, ADGRB1, ADGRB2, ANKRD24, APC, ATCAY, BHLHA9, BRINP2, C11orf87, C2CD4C, CABP1, CACNB3, CACNG3, CCK, CHD5, CHRM1, CLEC2L, CLSTN1, COL26A1, CREG2, DAGLA, DBNDD1, DGKZ, DPF1,
ELFN2, EPOP, EXTL1, FAM163B, FAM171A2, FBXO41, FREM3, GABBR2, GALNT8, GPR26, GRIN1, GRIN2A, HECW1, HS3ST4, HTR3B, IQSEC2, ITPKA, KCNF1, KCNH3, KCNIP3, KCNJ4, KCNS2, KIAA1549L, KIF21B, KIF3C,
LCN15, LINGO1, LRFN2, LYNX1, MAST3, MCHR1, MCHR2, MGAT5B, MPPED1, NCALD, NELL1, NELL2, NGEF, NLK, NRGN, OLFM1, OPRD1, OPRL1, OR14I1, PACSIN1, PCDHGC5, PHF24, PI4KA, PRKAR1B, RAB3A,
RAB6B, RASL10A, RIMS3, RIMS4, RPH3A, RTN4RL1, SEMA5B, SEMA6B, SLC17A7, SLC30A3, SLC6A17, SLIT1, SLITRK1, SOHLH1, SPRN, STK32C, STX1A, SULT4A1, SVOP, SYP, TESPA1, TMEM132D, TOLLIP, UNC5A, VSTM2L

Set: Brain - Cortex Male 20-29
